Transcription factor: CENPT (centromere protein T)
Species: Homo sapiens
Database: ChEA3 tissue library, colon
Content: genes co-expressed with the factor in samples of this tissue

Co-expressed genes (300):
FOXH1, AC079781.7, CRYBB2, AC255093.2, AC010153.3, PILRB, NPIPB7, USP9YP22, FAM156B, RP11-510N19.2, WASH6P, CDK5RAP3, RCN3, MROH3P, C19orf18, RP11-352E6.2, RP11-734C14.2, TMEM74B, TBC1D3L, WASH7P, FAM193B, H2BC2P, MYL5, ZDHHC11, TMEM89,
ANO9, ULK3, ZNF692, CHKB, UPK3BL1, CRYGS, RBM6, ALS2CL, RP1-37N7.5, CCHCR1, NHERF4, RP11-927P21.11, CPT1B, WASH2P, AL513523.1, AL513523.2, AK1, WASHC1, RAD9A, SH3GLB2, INTS11, GGA1, RP11-336A10.7, FO538757.1, ATG4B,
CACNB1, AC006539.6, FHIP2B, RP13-104F24.3, PHKG2, AP000347.4, LUC7L, RP11-1060J15.5, DMAP1, ZNF444, ZNF513, CCNL2, TAF1C, YJU2B, HNRNPKP5, AP003419.11, CDK10, SLC45A2, CLASRP, DACT2, CLK2, RP11-467L13.4, SPIRE2, AP1G2, TAFAZZIN,
PNPLA2, UQCC2, EGFL8, GBA1LP, HSD17B3, ME3, ZGLP1, SMIM5, PRR14, SLC25A28, NPFF, CYP4F25P, PLA2G4B, ARL16, MUTYH, CYP2D7, IRF3, MAN2C1, LZTR1, ARRDC2, SLC26A6, CHKB-CPT1B, ASPG, RP4-635E18.9, GUCA2B,
SPRN, CLEC18B, NPIPB15, BMP1, BAIAP2L2, SULT1A2, D2HGDH, CCDC17, ENPP7P11, CAPN12, POLR2H, HEXD, CYP4F33P, SDR39U1, YJEFN3, ACADVL, UCKL1, CDHR1, INO80E, MICAL1, NSUN5P2, PTOV1, MST1P2, SELENOO, ARFGAP1,
RP3-395C13.1, MSH5-SAPCD1, PPIL2, TSC2, GIPR, TEPSIN, CSNK1D, KIFC2, MED15, RBM5, APBB3, RP11-392E22.9, TNFRSF25, CRIP1, SH3GL1P3, PSME3IP1, CDRT4, LTK, ZFTRAF1, ARHGEF2, PCED1A, CRIPAK, RAB17, ZACN, BPY2,
BPY2B, BPY2C, LY6G5B, MBD6, HDAC10, SNRNP70, TMEM94, STK25, CXXC1, RFNG, CCS, VPS16, TSEN54, STARD3, RP11-34H11.6, TMEM44, GIGYF1, STX10, SH2B1, IDUA, RP11-109N23.6, LDLRAD2, HOXB5, KRTAP5-10, POFUT2,
FASTK, VPS9D1, NDUFA3P4, DPH7, KCTD13, PMM1, ANKZF1, CAPN8, MTND5P4, ARR3, TOP3B, RP11-324F21.1, DCST2, SLC33A2, TEN1-CDK3, AP000351.13, TTLL3, HIP1R, RHOT2, IKBKG, SLC17A1, AC145212.2, SPATA20, NADSYN1, PTPN18,
QTRT1, KRTAP5-5, HPS1, MAPK8IP3, ZMIZ2, POLL, SAMD1, AC093838.4, WHRN, IL11RA, TMEM259, AP5Z1, EME2, TJAP1, ERN2, FBXL6, RP11-231C14.4, ADCK5, BAIAP3, AKAP8L, FAAH, CHAD, SHARPIN, MTND1P23, C1orf159,
RNF31, CRTC2, RAB24, CENATAC, CRYBB3, STX16, SIRT6, ABCC5, KAT2A, RP11-552F3.12, DRGX, MTMR9LP, CHKA, MST1L, TCF25, NISCH, GABBR1, SAP30BP, LMF2, GSDMD, MATCAP1, ACCS, FAHD2CP, NPEPL1, TLE2,
CH17-5A7.1, CDK11B, MIGA2, IGLCOR22-2, MTND4P12, PIDD1, LYSMD4, STK11IP, PAXX, SLC25A29, TYK2, RP4-798A17.5, GPR108, TPRA1, CHMP1A, ITFG2, RXRB, LENG9, TNFRSF14, IGHMBP2, FHIP1B, PIH1D1, ECHDC2, POLM, MUM1,
MXD3, ARRDC1, TUBGCP6, ZBTB48, TNK2, PNKP, PIP4P1, LRRC75B, AVIL, AC004920.2, AC024937.6, FHOD1, DGCR8, CDC37, RP11-1212A22.4, SIRT3, ZNF76, RP11-758I14.3, ARHGAP8, FRMD1, LAMTOR4, VPS28, SLC27A3, DCAF15, WDR45
